Organism: Homo sapiens
Source: Enrichr library lncHUB lncRNA Co-Expression
Set type: genes whose expression correlates most with the named gene across public RNA-seq samples
Resource: https://amp.pharm.mssm.edu/lnchub/

Genes (100):
ACSBG2, ACTL7A, ACTL7B, ACTL9, ACTRT2, ADAD1, ADAM30, AKAP4, ANKRD7, BOD1L2, BPIFA3, C10orf120, C10orf53, C10orf62, C16orf78, C16orf82, C1orf185, C20orf173, CAPZA3, CATSPERZ, CCDC42, CCDC54, CCDC70, CCT8L2, CDK4,
CETN1, CIMIP4, CMTM2, CYLC1, CYLC2, DEFB119, DKKL1, DNAJB8, EPPIN, EPPIN-WFDC6, FAM236A, FAM236B, FAM24A, FAM47B, FSCB, GARIN3, GK2, H1-7, HMGB4, HSPB8, IQCF2, IQCF3, IQCF5, IRGC, KIF2B,
LELP1, ODF1, OOSP2, P3R3URF, PAPOLB, PDHA2, PGK2, PHF7, POM121L12, PPP3R2, PRKACG, PRM1, PRM2, PRM3, PRR30, RIT2, RNF151, RNFT2, SAXO1, SCP2D1, SEPTIN12, SHCBP1L, SLC25A31, SMCP, SPACA7,
SPATA16, SPATA19, SPATA3, SPATA31F1, SPEM1, SPEM2, SPPL2C, SRRM4, SSMEM1, SUN5, TEX38, TEX44, TEX51, TEX53, TKTL2, TMCO2, TMCO5A, TNP2, TPD52L3, TSACC, TSPAN31, TSSK1B, UBQLN3, ZNRF4, ZPBP

Set: LINC02423
